# gap junction channel activity involved in cell communication by electrical coupling

Organism: Mus musculus
Source: Gene Ontology annotations
Aspect: molecular function
Evidence codes: IDA direct assay; IEA electronic annotation; ISO sequence orthology

Any gap junction channel activity that is involved in cell communication by electrical coupling.

Genes annotated directly (4):
- Gjb6 (gap junction protein, beta 6): enables, IEA; ISO
- Gjb2 (gap junction protein, beta 2): enables, IEA; ISO
- Gja1 (gap junction protein, alpha 1): enables, IDA; IEA; ISO
- Gjc2 (gap junction protein, gamma 2): enables, IEA; ISO

Further genes annotated to more specific terms (3):
Gja5, Gjc1, Gjd3

Identifier: GO:1903763
Synonyms: innexin channel activity involved in cell communication by electrical coupling
Parent terms: is a gap junction channel activity
Child terms with annotated genes: gap junction channel activity involved in cardiac conduction electrical coupling (4)
